group II metabotropic glutamate receptor activity
Caenorhabditis elegans, Gene Ontology annotations

A G protein-coupled receptor that is activated by trans-1-aminocyclopentane-1,3-dicarboxylic acid (t-ACPD) and inhibits adenylate cyclase activity.

Identifier: GO:0001641
Parent terms: is a adenylate cyclase inhibiting G protein-coupled glutamate receptor activity
Aspect: molecular function
Evidence codes: IBA biological aspect of ancestor

Genes annotated directly (2):
- C30A5.10 (uncharacterized protein): enables, IBA
- mgl-1 (G-protein coupled receptors family 3 profile domain-containing protein;putative metabotropic glutamate receptor mgl-1): enables, IBA
